Gene list: PPIE
Species: Homo sapiens
Database: Harmonizome dataset Pathway Commons Protein-Protein Interactions
Description: peptidylprolyl isomerase E (cyclophilin E). The protein encoded by this gene is a member of the peptidyl-prolyl cis-trans isomerase (PPIase) family. PPIases catalyze the cis-trans isomerization of proline imidic peptide bonds in oligopeptides and accelerate the folding of proteins. This protein contains a highly conserved cyclophilin (CYP) domain as well as an RNA-binding domain. It was shown to possess PPIase and protein folding activities, and it also exhibits RNA-binding activity. Alternative splicing results in multiple transcript variants. A related pseudogene, which is also located on chromosome 1, has been identified. [provided by RefSeq, Aug 2010] (NCBI Entrez Gene Database, 10450)
Link: http://www.ncbi.nlm.nih.gov/gene/10450
Set type: interacting protein
Association: protein-protein associations from low-throughput or high-throughput protein-protein interaction data
Measurement: association by data aggregation

Genes (166):
PRP4K, ALYREF, PNN, SF3B1, SON, RPL21, SUMO2, RSRC1, SNRPE, SNU13, DDX17, CD2BP2, SF3A2, EIF4A3, FMR1, ERH, SART1, H2BC7, ILF2, HNRNPM, UBC, EAPP, BCAS2, SLC25A5, SNRPD2,
RBM8A, H1-2, SNRNP200, FYTTD1, MATR3, PRPF8, CHTOP, ECD, ZC3H11A, TRA2A, H3-4, BCLAF1, ISY1, SYF2, HNRNPU, TFIP11, HNRNPC, RPS6, RPL3, SF3A1, RBM22, RPL28, RBM39, DDX39B, RPL17,
KRT14, SNRNP40, RPS9, RPL13A, CCDC12, SNRPB, ACIN1, SF3B2, SRSF10, MAGOHB, DDX3X, PRPF31, HOMER3, TAF1, RPS24, H4C6, CRNKL1, PPIH, SRSF4, TSSC4, SCAF1, ZC3H14, NAA38, KRT9, PYM1,
DHX35, YTHDC1, RPL13, PRMT1, SAP18, CDC40, PHYHIP, RPL8, RNPS1, DDX39A, PRPF6, HNRNPH1, H2AC7, DHX15, SRSF8, SRSF3, SAAL1, PGAM5, HNRNPH2, XAB2, DHX8, YBX1, TTC27, MAGOH, RPS3,
ILF3, SNRNP27, AQR, RPS8, SRRM2, CCDC9, SRRM1, RPL26L1, ZNHIT2, DHX38, TRA2B, HNRNPF, KRT1, TUBA1B, RPL19, RALY, SNRPD1, EFTUD2, RPS11, H3C2, ZC3H13, H2AC1, PLRG1, SNRPG, PAXBP1,
KMT2A, PPIL1, PRPF19, RPL7, SRSF7, RPL6, SRSF6, SNW1, RUVBL1, BMI1, HOMER1, SRSF9, LSM4, HSPA1B, VIM, USP39, RPL7A, KRT16, RPL4, YBX3, SRSF1, RPL15, RPL26, AAR2, SNRPD3,
C9orf78, SNRNP70, RPL18, CWC15, SF3B3, RUVBL2, CDC5L, SRSF12, SRSF2, NCDN, DDX23, CASC3, CWC22, RPL24, THRAP3, RPL10
